Relations of Homo sapiens SLC19A2 in MSigDB transcription factor motif sets, through Pathway Commons

SLC19A2 has its expression controlled by FOXO4.